Organism: Caenorhabditis elegans
Source: WormEnrichr library Coexpression Predicted GO Biological Process 2018
Set type: genes predicted for the term from their co-expression with genes already linked to it

Genes (177):
abts-3 ace-1 ace-3 acy-1 acy-3 aex-3 aex-6 apb-1 apl-1 asd-2 atat-2 atgp-1 avr-14 B0198.3 bicd-1 bug-1 C17H11.6 camt-1 ccb-1 cdk-14 cdka-1 ceh-48 che-12 che-3 cka-2
ckk-1 ckr-2 clip-1 cmk-1 cpna-5 daf-19 dep-1 dlk-1 dop-5 dsh-1 dyc-1 dyf-6 dyn-1 eat-16 efn-2 egl-15 egl-19 egl-30 egl-44 egl-8 exc-5 exc-7 F10E7.9 F11E6.8 F21D12.3
F43B10.1 fbxl-1 feh-1 fos-1 frm-3 ftt-2 gar-2 gar-3 gbb-1 gid-2 glc-4 goa-1 gpa-7 gpcp-1 hif-1 his-71 hlh-30 iff-2 inpp-1 ins-1 jmjd-3.1 jph-1 kin-2 kin-20 kin-29
klc-2 lad-2 ldb-1 lgc-39 lin-2 lin-59 lron-14 M03C11.1 mab-31 madd-4 mapk-15 marc-4 marc-5 mec-2 mig-10 mvk-1 ncx-4 nhr-3 nhx-5 pac-1 pde-4 pkc-1 plc-1 plx-2 pmk-3
pros-1 ptb-1 ptl-1 ptp-3 qui-1 rab-3 ras-1 rbf-1 rcan-1 rei-2 rfip-1 rgs-1 rhgf-2 ric-3 rpl-11.2 rrc-1 sad-1 saeg-1 sdpn-1 sem-4 slo-1 smp-1 snf-11 sng-1 snt-1
snt-4 soc-2 sol-1 stn-1 sup-12 sup-37 svh-2 svh-5 syd-1 syx-2 tag-180 tax-6 tbc-16 toca-1 tom-1 tpa-1 tub-1 twk-13 twk-18 uig-1 unc-10 unc-103 unc-104 unc-115 unc-129
unc-13 unc-14 unc-18 unc-2 unc-36 unc-41 unc-43 unc-49 unc-53 unc-6 unc-64 unc-7 unc-70 unc-73 unc-79 unc-80 unc-83 unc-86 unc-9 unc-96 vab-3 vab-9 vhp-1 Y67D8C.9 zag-1
zfh-2 zfp-1

Set: JNK cascade (GO:0007254)
